Organism: Homo sapiens
Source: ChEA3, GTEx co-expression library
Content: the 300 genes whose expression follows the factor's most closely across GTEx samples

Co-expressed genes (300):
CA10, ELAVL3, TMEM132E, NEUROD2, TMEM266, FAM131C, CHN2, NRXN2, AMER3, SLC8A2, PAX6, GABRD, ZBTB18, SYT9, SRRM4, CDH22, KCNK9, RTN4R, MYT1, TMEM178A, BRSK2, KCNC1, VSX1, GRIA4, SHF,
UBAP1L, ZIC2, XKR7, MEGF11, GRM1, IGSF21, EN2, RASGEF1C, ZIC5, TRIM67, GPR137C, GRIK2, GALNT9, NEUROD1, CBLN1, SH3GL2, ZIC4, ADAM22, TMEM145, ADAM11, RASGRF1, KCTD2, DIRAS2, ENO2, FSTL5,
RGS11, SLC6A7, FAM131B, NREP, MMP24, ATP6V1G2, STXBP1, AKAIN1, IGLON5, ALS2, PRR35, ZIC1, TUBB4A, CACNG2, SYT4, SPTBN4, ZIC3, RAB3IP, CCDC175, CAMKK2, PPFIA4, PCDHA8, RAB26, CDH18, CNPY1,
GABRA6, PPM1H, BARHL2, UNCX, TIAM1, CBLN3, DISP2, SRRM3, TLX3, KCNJ3, BARHL1, PAK5, TRIM9, NPTX1, IQSEC3, PCLO, STXBP5L, CLVS2, CACNA1A, ABCG4, MADD, KCND2, PVALEF, ZNF30, PCBP4,
CCDC177, TDRKH-AS1, TBC1D24, FGF17, SRGAP3, GRM4, CCNP, RHBDL1, LINC02054, SCN2A, DGCR5, KIAA0513, RIT2, SYT12, TMEM151B, MAP6D1, CARMIL3, STX1B, SBK1, MAPK8IP3, TRIM46, RIMS1, MICAL2, CELSR3, GRIN2C,
SLC35F4, ZFYVE28, RNF112, UNC80, FAM241B, ETV1, MIR124-1HG, STRC, OIP5-AS1, PRRT2, GALNT13, SS18L1, CLASP2, BEGAIN, TRPM3, POLB, MAST1, TMEM163, KLC2, CALN1, PCDHGC4, ARVCF, CRTAM, PPIP5K1, CKMT1B,
PCDHA5, KLC1, IGDCC3, MCF2L, APBB1, TMC2, SYNGR1, MTCL1, ATP2B2, BRICD5, SNAP25, OPCML, PCDHA11, RBFOX3, CAMK4, GOLGA7B, BSN, ANK3, KCNA1, TFAP2E, NRG4, TEX14BP, PKD1, RELN, KCNK1,
HPCAL1, GPR162, SYT2, APBA2, SNAP91, CPLX2, DNM3, KRTAP5-AS1, TRIM3, CHRD, CDH10, FGF3, SHISA8, CADM3, AP3B2, GACAT2, FBXO44, LZTS3, LINC02693, HTR5A, KCNAB3, ACAP3, SLC12A5, NDRG3, YPEL4,
ARFGEF3, GPR148, LINC02552, VAX2, SCRT2, PURG, ZP2, KCTD6, RUFY2, CPNE9, RPS6KL1, SAMD14, LINC02010, PSD3, KCNT1, CACNA1B, GPR158, OTX2, PTPRD, C14orf132, ST18, NRXN3, PDZD7, ZBTB41, GPR83,
BEND6, KCNJ9, CAMK2N2, PKIB, PTPRR, BTBD3, MTCL2, ARK2C, DAB1, LRRC74BNL, CRTC1, WSCD2, PLK5, ZNF382, SMIM13, FGF20, B4GALNT1, KLHL3, SCRN1, ADD2, MAB21L1, GABRB2, C20orf204, UNC79, OR1F1,
PHEX-AS1, CHD7, VPS53, SV2B, NTM, RIPPLY2, GLCE, PCDHA1, CAMK2B, DNM1, PRR36, NHLH2, RNF144A, NPFFR1, POLR3F, SMIM18, NMNAT2, ARHGDIG, WSCD1, ADCY1, NDUFA6-DT, RPAP2, SLC25A22, MAPK8IP2, TMEM229B,
RAB15, CDR2L, GARNL3, IGSF8, GPHN, RAC3, LDLRAP1, KCTD8, MAPK9, MAGEE2, DAB2IP, FAT2, PPP2R5B, FGF9, ZNF521, SKOR1, PARD6A, RAB37, ASIC3, PCDHA6, CLSTN3, HID1, ATP8A2, MICU3, CERS5

Transcription factor: CXXC5 (CXXC finger protein 5)
